Organism: Homo sapiens
Source: HGNC gene groups

Members (3):
- SOD2
- SOD1
- SOD3

Gene group: Superoxide dismutases (SOD)
References: PMID:12126755.
Identifier: HGNC group 1929
